Organism: Mus musculus (genes given as human orthologs)
Source: Harmonizome dataset MPO Gene-Phenotype Associations
Set type: phenotype
Association: gene-phenotype associations from phenotyping studies of knockout mice
Measurement: association by various assays depending on phenotype

Genes (567):
HMX2, PMP22, EMD, SLC26A4, B4GALT2, TACR1, ATP2B2, UCHL1, FAM20C, SCN1B, CALB1, TTPA, FOXI1, NF1, PRDM8, AP4B1, GRIN3B, TRIM2, ARAF, GAS1, WFS1, FOXP2, GIGYF2, CLDN11, KY,
MYO15A, KCNJ6, ATXN1, SS18L1, KCNA2, CNTNAP2, GRM7, KALRN, FBXO11, VWA1, SOX2, ARSA, HOXC10, TMIE, HEXA, BBS2, CTSA, ALPL, IFITM1, ZIC1, TRIM32, ANK2, RORA, KIF1B, OTOP1,
DBNL, USP14, FAF1, GRXCR1, CNP, ESPN, CACNA2D2, PTRH2, PFDN5, AFG3L2, CDKL5, CLN8, SLC2A1, ELAVL4, PEX2, LHFPL5, CCKBR, NINJ1, CD44, DRD2, KCNMA1, CYBA, NGFR, ITPR1, RPS6KA3,
SCN8A, NDUFS4, CADPS2, CTNNB1, TP53, CACNB4, PFDN1, CACNA1G, FOXA2, SLC4A2, MAG, ARL6IP5, CTNND2, APBA1, SPTBN4, CLN3, TMPRSS3, FGF3, EN2, DMD, SSTR2, KIF14, PTPRD, HSPD1, SPTBN2,
LRP2, ADAM22, TNF, BMP7, ERCC1, GPR37L1, ACTB, CDKN2C, BLOC1S5, ATG4B, ATCAY, ATP1A3, NF2, EPM2A, TRAK1, HSD17B4, SLC12A2, SPG7, DNASE1L1, SALL3, LTN1, CLCN3, LYNX1, ZDHHC17, NTF4,
TSN, EPHA4, ALDH5A1, TPP1, LPAR5, DNM1, ATXN7, GRIA2, MGAT2, ERCC6, SLC6A8, KCNJ10, L1CAM, MCOLN3, DSCAM, BSN, ETV1, MAPK8IP2, SRRM4, CIT, ELFN1, CNTNAP1, KCNK3, TMOD2, MSI1,
NKX6-2, SLC19A2, CACNA1C, NFIX, OTOG, PLP1, HTR7, S1PR2, TNC, MMP24, ETV4, FZD4, POU4F1, NAPA, FIG4, RORB, MPZ, LSAMP, SLC30A4, SEZ6L, CLP1, CPLX2, ACHE, GRM5, GNAS,
CACNG2, UGT8, ARX, GLI2, ANK1, FZR1, RASD2, CLRN1, GLB1, VIM, EIF2B5, DRD1, TH, CPLX1, SOD2, ABCD2, SLC18A3, AIFM1, LNPEP, ITPA, NRCAM, CTNNA2, NTRK3, MFSD2A, ELAVL3,
MYSM1, SBF2, CERS1, HMBS, NXPH3, VCP, CAMK4, BLOC1S4, NCOA1, SUCO, NOS1, DLG4, USH1C, NDN, PITPNA, UCP2, ACP2, SLC25A12, CLIP2, FAS, NPC2, LRTOMT, LYST, POU4F3, AAAS,
FAAH, DCC, BLOC1S6, KCNJ15, KLF9, SNAP25, FXR2, RAI1, SLC6A5, SLC9A1, MTMR14, SCN1A, EEF1A2, WNT1, LAMA4, NPY2R, MBP, CAMK2A, TRMT1L, HERC1, DTNA, SLC12A6, IGDCC3, PAFAH1B1, HMX3,
MAPT, SLC18A2, CAMK2B, GNAQ, VEGFA, NPC1, MYH10, NR4A3, PLCB4, GARS1, INPP4A, PTPRZ1, ROBO3, BDNF, MAPK6, STUB1, TLR4, GCDH, NTN1, UBR1, MAFG, MID1, KLHL1, KLC1, KIF1A,
BARHL2, AFF1, TLX3, NOXO1, RPL27A, LMNA, CNTN1, EFNB3, CHD7, SNPH, SIL1, AGRN, PTPRG, SLC6A3, UNC5C, LMX1A, FMR1, LGI4, FGF14, ASPA, GTF2IRD1, TIMM23, EPB41L3, CDK4, PLA2G6,
HPRT1, PLCL1, RND3, CDH23, HTRA2, PPT1, SMN1, HFE, CPE, STX1B, KCNA1, GRN, GLRA1, PRKN, RNF103, NES, AKAP5, CACNA1A, CLIC5, ATP8A2, TRPV1, SHANK2, ELOVL6, CA8, VAPB,
BMAL1, PRKAB1, HCN2, GBX1, PRX, DNER, DOCK3, IL10, ADAM18, SIGMAR1, ARHGAP10, GM2A, KCNQ1, WASF1, CYBB, CCR10, ARCN1, PITX3, MAOA, NAPB, MECP2, BACE1, PLXNA2, AARS1, VDR,
SURF1, ADGRG6, USH1G, MYO6, TOR1A, KCNV1, FA2H, NPY1R, SIX1, DAO, NLK, NR4A2, SLC7A10, PPT2, VANGL2, GRM2, SYNE1, UBE4B, PSAP, CTSD, DRD4, TRIB2, SLC8A3, PARK7, VPS13A,
LPIN1, ABCD1, CTSF, NOX3, DST, CEND1, NEUROD2, EN1, GRID2, GABRA1, ATM, SGCE, USP46, HSD17B2, HEXB, APP, E2F5, APC2, SENP1, ADAM11, ATP2A2, CCN4, EPS8, SYT2, ZIC4,
GABRB3, RELN, OPA1, PREX2, NLGN3, HYDIN, NEUROD1, CERS6, KCNJ11, GIT1, COMMD3-BMI1, GRIA3, ATP6V0A4, SCX, CNTN6, CANX, SHC1, EGR2, TTL, IFIT2, CBLN1, UBE3A, TBX10, CELSR3, HTT,
GRM1, DAB1, EGR3, B3GALT2, ITSN1, GAA, ATP7B, FIGN, LDB3, CLDN19, SLC6A1, CCL3L3, GLRB, CFL2, ITGA8, SHANK3, ABL2, NEUROD4, IREB2, VIPR1, CLCN1, SHANK1, EBF2, BHLHE22, PJVK,
CHP1, LAMA2, ANP32E, SYNJ1, CALB2, NKX2-1, MAPK10, NREP, ASTN1, AADAT, SLC7A8, KEL, TMEM176B, SKOR2, F3, DRD3, MYO7A, ADRA1D, PPP2R5D, GNAO1, NOTCH3, NTF3, PCDH15, KCNN2, GMFB,
GRIN2B, NAGLU, HAX1, GAL3ST1, FOXS1, ILKAP, SP4, SMPD1, NRDC, GRIN2C, PRNP, VAC14, HTR2C, NOVA1, DDC, SYT4, MET, JAG1, SPRED1, DYNC1H1, SLC17A7, GALC, FRZB, OCA2, AGTPBP1,
HIPK2, SPAST, GFI1, RGS4, ATP13A2, ATP1B2, TRPC3, ATF2, RHBDF1, LOC102723475, WHRN, PTPN4, SELENOP, STK36, ATXN2, CSTB, GRIN1, GRIN2A, AGA, RTN4R, PTPRR, SNCA, ADCY5, PHYH, SPART,
RUNX3, GRM8, SCN10A, EPG5, GPR37, MYO5A, GDF15, CFL1, ZNF423, CCL13, QKI, FEV, NPY6RP, ZDHHC13, TCAP, ADAMTS4, GABRG2, NPAS3, ABHD12, ANK3, CCR9, PAH, ABCA2, CP, SEZ6,
VAMP1, CHD6, TLR3, SLC1A3, MECOM, JPH3, ALS2, PRKAR2B, ATP7A, NTRK2, ADAM23, DNAJC5, CYCS, MAP1B, BBS4, NTSR1, MUSK

Gene set: abnormal motor coordination/ balance
Link: http://www.informatics.jax.org/searches/Phat.cgi?id=MP:0001516
